Gene set: fucosyltransferase activity (GO:0008417)
Species: Caenorhabditis elegans
Database: WormEnrichr library GO Molecular Function AutoRIF
Set type: genes linked to the term through PubMed papers that mention both

Genes (10):
alfa-1 fut-1 fut-6 fut-8 gly-12 gly-13 gly-14 hrg-11.3 nstp-10 sqv-3
